Organism: Drosophila melanogaster
Source: Gene Ontology annotations
Aspect: molecular function
Evidence codes: IDA direct assay; IEA electronic annotation; IGI genetic interaction; IPI physical interaction; ISS sequence or structural similarity

Genes annotated directly (14):
- Ilp1 (Insulin-like peptide 1): enables, ISS PMID:11250149
- Ilp3 (Insulin-like peptide 3): enables, ISS PMID:11250149
- Ilp2 (Insulin-like peptide 2): enables, IGI with InR PMID:11250149; IPI with InR PMID:29491510
- Elp6 (Elongator complex protein 6): enables, IDA PMID:22645656
- Lar (Leukocyte-antigen-related-like): enables, IPI with InR PMID:31784462
- chico (chico): enables, IGI with InR PMID:10399915; IPI with InR PMID:10455177; IEA; ISS
- Cdc37 (Cell division cycle 37): enables, IDA (has input InR) PMID:30245208
- dock (dreadlocks): enables, IPI with InR PMID:12702880
- Ilp4 (Insulin-like peptide 4): enables, ISS PMID:11250149
- Hsp83 (Heat shock protein 83): enables, IDA (has input InR) PMID:30245208
- Ilp8 (Insulin-like peptide 8): enables, ISS
- Ilp6 (Insulin-like peptide 6): enables, ISS PMID:11250149
- Ilp7 (Insulin-like peptide 7): enables, ISS PMID:11250149
- Ilp5 (Insulin-like peptide 5): enables, IPI with InR PMID:20974844; ISS PMID:11250149

GO term: insulin receptor binding
Binding to an insulin receptor.
Identifier: GO:0005158
Parent terms: is a signaling receptor binding
